Phenotype: variable cell size at division with subsequent division at abnormal size
Species: Schizosaccharomyces pombe
Database: PomBase single-locus phenotype annotations
Description: A cell population phenotype in which cells in a population do not divide at a uniform size, although each cell divides to form equal-size daughter cells, which then subsequently divide at an abnormal size. Within one population, some cells may be larger and others smaller than normal (i.e. compared to wild-type cells under the same conditions) upon each division.
Identifier: FYPO:0007660
Synonyms: increased variability of cell size in a vegetative population, with subsequent division at abnormal size; variable cell length at entry into mitosis followed by unequal cell division; variable cell size at division with abnormal cell size homeostasis; variable cell size at division with loss of cell size homeostasis; variable cell size at division with subsequent division at abnormal size during vegetative growth; variable vegetative cell size at division with subsequent division at abnormal size
Parent terms: is a variable cell size at division

Genes whose perturbation gives this phenotype (2):
- cid12 (poly(A) polymerase Cid12): cid12delta (deletion, microscopy) PMID:33419777
- mga2 (IPT/TIG ankyrin repeat-containing transcription regulator): mga2delta (deletion, microscopy) PMID:33419777
